Gene list: PLCE1-AS2
Species: Homo sapiens
Database: Enrichr library lncHUB lncRNA Co-Expression
Set type: genes whose expression correlates most with the named gene across public RNA-seq samples
Resource: https://amp.pharm.mssm.edu/lnchub/

Genes (100):
- ADAM20 (ADAM metallopeptidase domain 20)
- ALMS1 (ALMS1 centrosome and basal body associated protein)
- ANKAR (ankyrin and armadillo repeat containing)
- ANKRD61 (ankyrin repeat domain 61)
- ARL13A (ARF like GTPase 13A)
- ASIC5 (acid sensing ion channel subunit family member 5)
- BIRC6 (baculoviral IAP repeat containing 6)
- BRAF (B-Raf proto-oncogene, serine/threonine kinase)
- BRWD1 (bromodomain and WD repeat domain containing 1)
- C11orf65 (chromosome 11 open reading frame 65)
- C5orf63 (chromosome 5 open reading frame 63)
- CCSER1 (coiled-coil serine rich protein 1)
- CD200R1L (CD200 receptor 1 like)
- CDR1 (cerebellar degeneration related 1)
- CLDN20 (claudin 20)
- DGKH (diacylglycerol kinase eta)
- DIP2C-AS1 (DIP2C antisense RNA 1)
- DSPP (dentin sialophosphoprotein)
- ETDC (embryonic testis differentiation homolog C)
- EVI5 (ecotropic viral integration site 5)
- FAM47A (family with sequence similarity 47 member A)
- FSCB (fibrous sheath CABYR binding protein)
- FSIP2 (fibrous sheath interacting protein 2)
- GCNT7 (glucosaminyl (N-acetyl) transferase family member 7)
- GDAP2 (ganglioside induced differentiation associated protein 2)
- GJA9 (gap junction protein alpha 9)
- GPR18 (G protein-coupled receptor 18)
- GPR21 (G protein-coupled receptor 21)
- GPR52 (G protein-coupled receptor 52)
- GPR82 (G protein-coupled receptor 82)
- HAPSTR1 (HUWE1 associated protein modifying stress responses)
- INO80D (INO80 complex subunit D)
- INTU (inturned planar cell polarity protein)
- IQCM (IQ motif containing M)
- KCNRG (potassium channel regulator)
- KDM7A (lysine demethylase 7A)
- KMT2C (lysine methyltransferase 2C)
- LCOR (ligand dependent nuclear receptor corepressor)
- LIN7C (lin-7 cell polarity scaffold C)
- MAK (male germ cell associated kinase)
- MAP3K2 (mitogen-activated protein kinase kinase kinase 2)
- MBD5 (methyl-CpG binding domain protein 5)
- N4BP2L2 (NEDD4 binding protein 2 like 2)
- NCR3LG1 (natural killer cell cytotoxicity receptor 3 ligand 1)
- NEBL (nebulette)
- NFAT5 (nuclear factor of activated T cells 5)
- NHLRC2 (NHL repeat containing 2)
- NOPCHAP1 (NOP protein chaperone 1)
- OCLM
- OR13H1 (olfactory receptor family 13 subfamily H member 1)
- OR1L6 (olfactory receptor family 1 subfamily L member 6)
- OR2AG1 (olfactory receptor family 2 subfamily AG member 1)
- OR2AG2 (olfactory receptor family 2 subfamily AG member 2)
- OR2D2 (olfactory receptor family 2 subfamily D member 2)
- OR2D3 (olfactory receptor family 2 subfamily D member 3)
- OTUD3 (OTU deubiquitinase 3)
- PBOV1 (prostate and breast cancer overexpressed 1)
- PHC3 (polyhomeotic homolog 3)
- PLEKHA3 (pleckstrin homology domain containing A3)
- POU5F2 (POU domain class 5, transcription factor 2)
- PRSS48 (serine protease 48)
- PTBP3 (polypyrimidine tract binding protein 3)
- PUS7L (pseudouridine synthase 7 like)
- RC3H1 (ring finger and CCCH-type domains 1)
- SHPRH (SNF2 histone linker PHD RING helicase)
- SLC60A2 (solute carrier family 60 member 2)
- SLC9C1 (solute carrier family 9 member C1)
- SMAD5 (SMAD family member 5)
- SMG1 (SMG1 nonsense mediated mRNA decay associated PI3K related kinase)
- SPATA12 (spermatogenesis associated 12)
- SPDYE1 (speedy/RINGO cell cycle regulator family member E1)
- SPDYE16 (speedy/RINGO cell cycle regulator family member E16)
- SPDYE2B (speedy/RINGO cell cycle regulator family member E2B)
- SPDYE5 (speedy/RINGO cell cycle regulator family member E5)
- SPIN2A (spindlin family member 2A)
- TAMM41 (TAM41 mitochondrial translocator assembly and maintenance homolog)
- TAS2R13 (taste 2 receptor member 13)
- TAS2R19 (taste 2 receptor member 19)
- TAS2R3 (taste 2 receptor member 3)
- TAS2R30 (taste 2 receptor member 30)
- TAS2R31 (taste 2 receptor member 31)
- TAS2R4 (taste 2 receptor member 4)
- TAS2R46 (taste 2 receptor member 46)
- TAS2R50 (taste 2 receptor member 50)
- TEX47 (testis expressed 47)
- TNRC6B (trinucleotide repeat containing adaptor 6B)
- TYW5 (tRNA-yW synthesizing protein 5)
- UBN2 (ubinuclein 2)
- USF3 (upstream transcription factor family member 3)
- USP45 (ubiquitin specific peptidase 45)
- VPS13A (vacuolar protein sorting 13 homolog A)
- VPS13C (vacuolar protein sorting 13 homolog C)
- WDR74 (WD repeat domain 74)
- ZNF124 (zinc finger protein 124)
- ZNF283 (zinc finger protein 283)
- ZNF451 (zinc finger protein 451)
- ZNF460 (zinc finger protein 460)
- ZNF518A (zinc finger protein 518A)
- ZNF891 (zinc finger protein 891)
- ZNF91 (zinc finger protein 91)
